Organism: Saccharomyces cerevisiae S288C
Source: Saccharomyces Genome Database phenotype annotations

Genes whose perturbation gives this phenotype (1):
- CLB6 (B-type cyclin CLB6): overexpression, classical genetics PMID:7651421

Phenotype: cell cycle progression in G2 phase: decreased rate
Progression of cells through the G2 phase or second gap phase of the mitotic cell cycle, the interval between the completion of DNA synthesis and the beginning of mitosis.
